Gene list: HCC827 Unclassified Unclassified 30609389
Species: Homo sapiens
Database: Enrichr library SubCell BarCode
Set type: proteins located in a subcellular compartment
Resource: http://www.subcellbarcode.org/

Genes (586):
A2ML1, AARSD1, ABHD15, ABLIM1, ABLIM3, ACOX2, ACP5, ACSM5, ACTR5, ADAT2, ADCY6, ADIPOR1, AFAP1L1, AGAP3, AGO4, AGR2, AGR3, AHNAK, AIRIM, AKAP7, AKNA, AMOTL1, AMPD1, ANAPC11, ANAPC16,
ANGPTL3, ANKRD24, ANKRD35, ANKRD40, ANKS3, AP1M2, AP1S3, AP2A2, AP5B1, APBA3, AQP4, ARG1, ARHGAP21, ARHGEF17, ARHGEF3, ARL5A, ARL6IP6, ARSB, ASAP3, ASCC1, ASCC2, ASCC3, ASF1A, ASF1B, ASPHD1,
ASXL1, ATF4, ATP5MJ, ATXN2L, BAD, BAIAP2L2, BANF1, BATF2, BATF3, BCL7C, BHLHE40, BICDL2, BMP2K, BRME1, BTBD2, C11orf24, C15orf61, C19orf33, C1orf53, C1QTNF6, C1R, C1S, C22orf39, C2CD5, C2orf42,
C6orf136, C6orf141, CALML5, CALR3, CAMTA2, CAPSL, CARMIL2, CASP14, CC2D2A, CCBE1, CCDC126, CCDC15, CCDC34, CCDC57, CCNA2, CCND3, CCNF, CD164, CD2BP2, CDC14B, CDC16, CDC42, CDC7, CDR2, CEBPD,
CEMIP, CENPF, CENPK, CENPM, CEP135, CEP162, CEP290, CEP72, CEP95, CES3, CFAP263, CFAP97, CHI3L2, CILK1, CLIP4, CMTM7, CNIH1, CNOT3, CNOT6, CNTNAP3, COL12A1, COL5A1, COL5A3, COL6A3, CORO2A,
COX15, CPS1, CREM, CSNK1D, CSNK1E, CTNNAL1, CTSD, CXCL1, DCAF10, DCD, DCLRE1B, DCXR, DDB1, DDO, DDT, DDX6, DENND2B, DENND2C, DHRS4, DIXDC1, DKK3, DLG1, DMTN, DNAAF11, DNAJC4,
DNLZ, DNM3, DONSON, DRC4, DRG1, DSC2, DSG1, DSP, DTNA, DYNC2I1, EAF1, EEFSEC, EIF2S2, EIF3K, ELAC2, ELK1, ELK3, ELK4, EMC9, ENOX2, EPB41L3, EPPK1, ERAL1, ERCC1, ERCC8,
ERICH1, ETFBKMT, ETV3, EXD3, EYA3, F13A1, F5, FAAH2, FAM133B, FAM171A1, FAM174B, FANCM, FBXO43, FCHO1, FGR, FHAD1, FHDC1, FHOD3, FILIP1L, FJX1, FLG, FLG2, FNIP2, FNTB, FOXJ2,
FOXJ3, FRMD4B, FRMD8, FST, G2E3, GFAP, GGH, GK, GLIS3, GLMP, GLUD2, GLYCTK, GNL3L, GPRASP1, GPRC5B, GRK5, GSDMA, GTF2A2, GTF2E2, GTF2IRD1, GTF3C1, GTF3C2, GYS1, HABP2, HELQ,
HENMT1, HGF, HIC2, HNF1B, HNF4G, HOXA11, HOXA5, HSPA1L, HUS1, IDUA, IFI16, IGFBP4, IGHG1, IGKC, IMMP1L, INA, INVS, IRF1, ISCA1, ISCA2, ITSN2, JCHAIN, JMJD8, KAZN, KBTBD6,
KIAA0232, KIAA1217, KIFC3, KLHL7, KLK10, KNSTRN, KRT1, KRT14, KRT16, KRT17, KRT2, KRT35, KRT5, KRT6B, KRT79, KRT9, LAIR1, LARP1B, LDHD, LGALS12, LGALS3, LIN7B, LIPA, LIPE, LORICRIN,
LPA, LPAR2, LRRC61, LRRFIP2, LSM3, LSM6, LSM7, LTBP1, LTBP4, LYRM2, MACROH2A2, MAP3K1, MAP3K9, MAP7D1, MARK2, MBD6, MCAT, MCFD2, MED28, METAP1, METTL18, MFHAS1, MIDN, MIEF2, MINK1,
MLF2, MMP12, MMP13, MMP19, MPHOSPH9, MPP7, MROH6, MROH9, MRPL12, MRPL14, MSL2, MT-CYB, MT2A, MTF1, MTMR11, MTMR4, MTUS1, MYO18A, MYO5A, MYO5B, NACA2, NCALD, NDNF, NECAB3, NEU1,
NFAT5, NHLRC3, NIPSNAP3B, NOCT, NOPCHAP1, NPEPL1, NR2C2AP, NRK, NUDT16L1, OGG1, OIP5, OSBPL9, OTUD3, P3H3, PACRGL, PALM2AKAP2, PAN3, PARP8, PAX9, PCBD2, PCDHGA6, PCIF1, PCM1, PDGFRL, PDLIM2,
PDZD11, PGCKA1, PHF19, PHLDA1, PIBF1, PIK3IP1, PIP, PKIA, PLA2G6, PLBD2, PLEKHA4, PLEKHA6, PLEKHA8, PLG, PLIN4, PLK1, PLK2, PLOD2, PMF1, POF1B, POLQ, POLR2I, POLR3C, POLR3K, POSTN,
PPDPF, PPP1CC, PPP1R18, PPP1R26, PPP1R3B, PRDM10, PRKAR2A, PRKCH, PRKDC, PRRX2, PSKH1, PSME3IP1, PTP4A1, PTPN21, PTPN3, PTPN9, PTPRK, PUS1, PXDC1, PXMP4, PYURF, PZP, RAI14, RALGPS1, RBM18,
RBM4, RBM8A, RFNG, RFWD3, RFX2, RGPD8, RHBDL2, RHOC, RIBC2, RIC1, RILPL2, RNASET2, RND1, RNF216, RO60, RPA2, RUNX2, RUSC2, S100A7, S100A8, S100B, SAMD4A, SAMD4B, SARDH, SATB2,
SCAND1, SCEL, SCN8A, SDE2, SEBOX, SENP8, SERPINF2, SERPING1, SHB, SHISA4, SHLD2, SIAE, SIMC1, SIX1, SLC25A14, SLC25A37, SLC25A38, SLC35E2B, SLC37A2, SLC4A8, SLC6A11, SLFN12, SMIM8, SMOC1, SMTN,
SNX18, SNX27, SORBS1, SOWAHB, SOX2, SOX4, SOX9, SPAG1, SPAG4, SPRR1A, SPRR1B, SPRR2D, SRCIN1, SRGAP2, SSBP2, SSU72, STAG3, STMN3, STPG1, STRA13, STRADB, STX1B, STXBP2, SUMF1, SUPT7L,
SYN1, TBC1D10A, TCAP, TCEANC2, TCN1, TDG, TEAD4, TEDC2, TENM3, TENT4A, TESC, TFPI2, TGFB1I1, TGM1, TIA1, TIGD1, TIGD5, TIMP1, TIPE1, TJAP1, TJP1, TJP3, TLE5, TM4SF18, TMA7,
TMEM242, TMEM44, TMEM69, TNFSF9, TOMM40L, TPPP2, TRAF4, TRAK2, TRAPPC9, TRERF1, TRIM29, TRMT10B, TRPT1, TRPV4, TSLIG3A, TSPYL2, TTLL4, TUBA8, TULP4, UBBP4, UBE2E3, UBXN11, UFD1, UPF2, UQCR10,
UROC1, USF2, USP31, USP37, USP50, USP54, USPL1, VEZF1, VGF, VPS54, VRK3, VSIG1, VWA1, WASHC3, WDR11, WDR13, WDR45B, WDR91, YTHDC1, YTHDF2, ZBTB10, ZBTB25, ZBTB34, ZBTB49, ZBTB8A,
ZBTB9, ZCCHC14, ZDBF2, ZDHHC12, ZDHHC24, ZFHX2, ZFP82, ZFY, ZFYVE21, ZGRF1, ZKSCAN8, ZNF185, ZNF195, ZNF212, ZNF224, ZNF251, ZNF256, ZNF277, ZNF280A, ZNF280B, ZNF362, ZNF367, ZNF385B, ZNF420, ZNF431,
ZNF443, ZNF449, ZNF501, ZNF57, ZNF620, ZNF701, ZNF708, ZNF789, ZNF841, ZRANB2, ZSWIM1
